# invasive filamentous growth

Organism: Saccharomyces cerevisiae S288C
Source: Gene Ontology annotations
Aspect: biological process
Evidence codes: IBA biological aspect of ancestor; IGI genetic interaction; IMP mutant phenotype

The growth of colonies in filamentous chains of cells into a substrate.

Genes annotated directly (6):
- SFG1 (Sfg1p): acts upstream of or within positive effect, IMP PMID:32665277
- DHH1 (DExD/H-box ATP-dependent RNA helicase DHH1): involved in, IMP PMID:32989641
- SPH1 (Sph1p): involved in, IGI with SPA2 PMID:9443897; IBA
- ARF3 (Arf family GTPase ARF3): involved in, IMP PMID:23783029
- BUD2 (GTPase-activating protein BUD2): involved in, IMP PMID:23783029
- SPA2 (Spa2p): involved in, IGI with SPH1 PMID:9443897; IBA

Further genes annotated to more specific terms (41):
WHI3, STE12, TMN2, OSH3, EMP70, UBA4, GPG1, RXT2, STE4, DSE1, DIA3, RGA1, DIA2, GPA2, GPB2, FLO11, RIM20, STE7, RIM21, FUS3, URM1, KSS1, FIG2, SIP2, NCS2,
STE11, STE5, SPT3, TMN3, DIA1, TPK2, PTP1, GAL83, FLO10, SNF1, CDC42, POF1, TEC1, STE20, GPB1, GPR1

Identifier: GO:0036267
Synonyms: invasive growth
Parent terms: is a growth of unicellular organism as a thread of attached cells
Child terms with annotated genes: invasive growth in response to glucose limitation (43)
